GO term: response to amino acid starvation
Species: Gallus gallus
Database: Gene Ontology annotations
Description: Any process that results in a change in state or activity of a cell or an organism (in terms of movement, secretion, enzyme production, gene expression, etc.) as a result of deprivation of amino acids.
Identifier: GO:1990928
Parent terms: is a response to starvation
Child terms with annotated genes: cellular response to amino acid starvation (38)
Aspect: biological process
Evidence codes: IEA electronic annotation

Genes annotated directly (2):
- LARP1 (La ribonucleoprotein domain family member 1): involved in, IEA
- EIF2AK4 (eukaryotic translation initiation factor 2 alpha kinase 4): involved in, IEA

Further genes annotated to more specific terms (37):
- ATF2 (activating transcription factor 2)
- ATF4 (activating transcription factor 4)
- ATXN3 (ataxin 3)
- BMT2 (base methyltransferase of 25S rRNA 2 homolog)
- DEPDC5 (DEP domain containing 5)
- EIF2AK2 (eukaryotic translation initiation factor 2 alpha kinase 2)
- EIF2AK3 (eukaryotic translation initiation factor 2 alpha kinase 3)
- EIF2S1 (eukaryotic translation initiation factor 2 subunit alpha)
- FAS (Fas cell surface death receptor)
- FLCN (folliculin)
- GATSL3 (GATS protein like 3)
- GCN1 (GCN1, eIF2 alpha kinase activator homolog)
- GPR155 (G protein-coupled receptor 155)
- IMPACT (impact RWD domain protein)
- ITFG2 (integrin alpha FG-GAP repeat containing 2)
- KICS2 (KICSTOR subunit 2)
- KPTN (kaptin, actin binding protein)
- LARS (leucyl-tRNA synthetase)
- MAP3K5 (mitogen-activated protein kinase kinase kinase 5)
- MAPK3 (mitogen-activated protein kinase 3)
- MIOS (meiosis regulator for oocyte development)
- MTOR (mechanistic target of rapamycin)
- NPRL3 (NPR3 like, GATOR1 complex subunit)
- PRKD1 (protein kinase D1)
- RNF152 (ring finger protein 152)
- RRAGC (Ras related GTP binding C)
- RRAGD (Ras-related GTP binding D)
- SEH1L (SEH1 like nucleoporin)
- SESN1 (sestrin 1)
- SESN2 (sestrin 2)
- SESN3 (sestrin 3)
- SESN4 (sestrin 4)
- SZT2 (seizure threshold 2 homolog (mouse))
- TFEB (transcription factor EB)
- TRIM32 (tripartite motif containing 32)
- WDR24 (WD repeat domain 24)
- WDR59 (WD repeat domain 59)
